Regulator (lncRNA or gene): LINC00839 (long independently transcribed non-coding RNA 839)
Species: Homo sapiens
Database: LncTarD

Positively regulated targets (2):
- LIN28B (lin-28 RNA binding posttranscriptional regulator B): Breast cancer, cell proliferation(+);PI3K/AKT signaling pathway(+); PMID 32619088
- miR-3666: Hepatocellular carcinoma, cell migration(-);cell proliferation(-);cell invasion(-); PMID 34794216

Negatively regulated targets (1):
- miR-454-3p: Nasopharynx carcinoma, sponge, cell metastasis(+); PMID 34965215
